# CoA-ligase activity

Organism: Schizosaccharomyces pombe
Source: Gene Ontology annotations
Aspect: molecular function
Evidence codes: IBA biological aspect of ancestor

Catalysis of the reaction: substrate + ATP + CoASH = AMP + diphosphate + substrate-CoA.

Genes annotated directly (1):
- SPOM_SPCC162.02C (AMP-binding dehydrogenase): enables, IBA

Further genes annotated to more specific terms (6):
- acs1 (acetyl-CoA ligase)
- lcf1 (long-chain-fatty-acid-CoA ligase Lcf1)
- lcf2 (long-chain-fatty-acid-CoA ligase)
- lsc2 (succinate-CoA ligase beta subunit Lsc2)
- pcs60 (acetyl-CoA ligase)
- SPOM_SPAC16E8.17C (succinate-CoA ligase alpha subunit)

Identifier: GO:0016405
Parent terms: is a acid-thiol ligase activity
Child terms with annotated genes: acetyl-CoA synthetase activity (1); succinate-CoA ligase activity (2); oxalate-CoA ligase activity (1); fatty acid-CoA ligase activity (3)
